# Keratosis Linearis with Ichthyosis Congenita and Sclerosing Keratoderma

Organism: Rattus norvegicus
Source: Rat Genome Database disease ontology annotations
Evidence codes: ISO sequence orthology

Genes annotated directly (1):
- Pomp (proteasome maturation protein): ISO from CTD; ISO from OMIM; ISO from ClinVar PMID:25741868

Identifier: DOID:9007082
Synonyms: KLICK; KLICK Syndrome
Parent terms: is a Skin Abnormalities; is a Genetic Skin Diseases
